Organism: Homo sapiens
Source: Rat Genome Database disease ontology annotations
Evidence codes: EXP inferred from experiment; IAGP association of genotype and phenotype

Genes annotated directly (1):
- TSHR (thyroid stimulating hormone receptor): EXP from CTD; IAGP from OMIM

Disease: familial gestational hyperthyroidism
A hyperthyroidism that is characterized by promiscuous stimulation of the thyrotropin receptor by the excess chorionic gonadotropin and that has material basis in heterozygous mutation in the gene encoding the thyroid-stimulating hormone receptor (TSHR) on chromosome 14q31.
Identifier: DOID:0081102
Parent terms: is a autosomal dominant disease; is a hyperthyroidism; is a Pregnancy Complications
